Panel: Craniosynostosis
Species: Homo sapiens
Database: PanelApp Australia gene panels (green: diagnostic grade; amber: borderline; red: low evidence)
Description: This panel was developed and is maintained by VCGS. It is a consensus panel used by RMH. It contains genes that cause isolated craniosynostosis, as well as those that cause complex syndromic or other multi-system disorders where craniosynostosis is a prominent feature. This panel has been compared against the Genomics England PanelApp Craniosynostosis panel and all differences have been resolved, with reciprocal feedback provided to Genomics England 3/7/2020.
Parent terms: is a Dysmorphic and congenital abnormality syndromes

Genes on the panel (106):
- ACTB (actin beta): green, (monoallelic; Baraitser-Winter syndrome 1, MIM# 243310)
- ACTG1 (actin gamma 1): green, (monoallelic; Baraitser-Winter syndrome 2, MIM# 614583)
- ADAMTSL4 (ADAMTS like 4): green, (biallelic; Ectopia lentis et pupillae	MIM#225200; Craniosynostosis with ectopia lentis MONDO#0011347, ADAMTSL4-related) PMID:22871183 PMID:20702823
- ADNP (activity dependent neuroprotector homeobox): green, (monoallelic; Helsmoortel-van der Aa syndrome MIM#615873) PMID:37086723
- AHDC1 (AT-hook DNA binding motif containing 1): green, (monoallelic; Xia-Gibbs syndrome, MIM# 615829) PMID:27884935 PMID:30858058
- ALPL (alkaline phosphatase, biomineralization associated): green, (both monoallelic and biallelic; 241500 HYPOPHOSPHATASIA, INFANTILE) PMID:29405940 PMID:26590809
- ALX4 (ALX homeobox 4): green, (both monoallelic and biallelic; Frontonasal dysplasia 2 MIM#613451; Parietal foramina 2 MIM#609597) PMID:19692347 PMID:29215649
- ARID1B (AT-rich interaction domain 1B): green, (monoallelic; Coffin-Siris syndrome 1, MIM# 135900) PMID:36118902 PMID:34429528
- ARSB (arylsulfatase B): green, (biallelic; Mucopolysaccharidosis VI (MPS6, MIM# 253200)
- ASXL1 (ASXL transcriptional regulator 1): green, (monoallelic; Bohring-Opitz syndrome,MIM# 605039)
- B3GAT3 (beta-1,3-glucuronyltransferase 3): green, (biallelic; Multiple joint dislocations, short stature, craniofacial dysmorphism, with or without congenital heart defects, MIM#245600) PMID:31438591
- BCL11B (BCL11 transcription factor B): green, (monoallelic; Craniosynostosis, MONDO:0015469, BCL11B-related) PMID:36980886 PMID:34900871
- BMP7 (bone morphogenetic protein 7): red, (monoallelic; Non-syndromic metopic craniosynostosis) PMID:32266521
- BRAF (B-Raf proto-oncogene, serine/threonine kinase): green, (monoallelic; CFC) PMID:28650561
- CDC45 (cell division cycle 45): green, (biallelic; Meier-Gorlin syndrome 7 MIM#617063) PMID:27374770 PMID:33639314
- CDK13 (cyclin dependent kinase 13): green, (monoallelic; Congenital heart defects, dysmorphic facial features, and intellectual developmental disorder, MIM# 617360) PMID:34429528 PMID:28807008
- CHD3 (chromodomain helicase DNA binding protein 3): green, (monoallelic; Snijders Blok-Campeau syndrome, MONDO:0032600) PMID:37086723
- CHD7 (chromodomain helicase DNA binding protein 7): green, (monoallelic; CHARGE syndrome, MIM#214800; bi-coronal craniosynostosis, MONDO:0015469, CHD7-associated) PMID:30498854
- CHST3 (carbohydrate sulfotransferase 3): red, (biallelic; 143095 SPONDYLOEPIPHYSEAL DYSPLASIA WITH CONGENITAL JOINT DISLOCATIONS) PMID:24300290
- COLEC11 (collectin subfamily member 11): green, (biallelic; 265050 3MC SYNDROME 2) PMID:21258343
- CTSK (cathepsin K): green, (biallelic; Pycnodysostosis, MIM#265800) PMID:21968522 PMID:23175007
- CYP26B1 (cytochrome P450 family 26 subfamily B member 1): green, (biallelic; Craniosynostosis with radiohumeral fusions and other skeletal and craniofacial anomalies, MIM# 614416) PMID:27410456 PMID:22019272
- DHRS3 (dehydrogenase/reductase 3): amber, (biallelic; Craniosynostosis-scoliosis syndrome, MIM# 621499) PMID:40519748
- DPH1 (diphthamide biosynthesis 1): amber, (biallelic; 616901 DEVELOPMENTAL DELAY WITH SHORT STATURE, DYSMORPHIC FACIAL FEATURES, AND SPARSE HAIR) PMID:25558065 PMID:26220823
- EFNA4 (ephrin A4): red, (monoallelic; Coronal and metopic craniosynostosis) PMID:29168297 PMID:29215649
- EFNB1 (ephrin B1): green, (other; Craniofrontonasal dysplasia, MIM# 304110) PMID:15166289 PMID:18627045
- ERF (ETS2 repressor factor): green, (monoallelic; Craniosynostosis 4, MIM# 600775) PMID:23354439 PMID:26097063
- ESCO2 (establishment of sister chromatid cohesion N-acetyltransferase 2): amber, (biallelic; 268300 ROBERTS SYNDROME) PMID:31192177
- FAM20C (FAM20C golgi associated secretory pathway kinase): green, (biallelic; Raine syndrome, MIM#	259775) PMID:19250384
- FBN1 (fibrillin 1): green, (monoallelic; Shprintzen-Goldberg syndrome; Marfan syndrome MIM#154700) PMID:8563763 PMID:16596670
- FBXO11 (F-box protein 11): green, (monoallelic; intellectual developmental disorder with dysmorphic facies and behavioral abnormalities, MIM# 618089) PMID:34429528 PMID:30057029
- FGF10 (fibroblast growth factor 10): amber, (monoallelic; Craniosynostosis) PMID:29215649
- FGF9 (fibroblast growth factor 9): green, (monoallelic; Multiple synostoses syndrome 3 MIM#612961) PMID:19589401 PMID:28730625
- FGFR1 (fibroblast growth factor receptor 1): green, (monoallelic; Pfeiffer syndrome, MIM# 101600; Jackson-Weiss syndrome 123150)
- FGFR2 (fibroblast growth factor receptor 2): green, (monoallelic; Apert syndrome, MIM# 101200; Crouzon syndrome, MIM# 123500)
- FGFR3 (fibroblast growth factor receptor 3): green, (monoallelic; Crouzon syndrome with acanthosis nigricans, MIM# 612247; Muenke syndrome, MIM# 602849)
- FLNA (filamin A): green, (x-linked; otopalatodigital spectrum) PMID:25873011 PMID:16835913
- FREM1 (FRAS1 related extracellular matrix 1): red, (monoallelic; Trigonocephaly 2, MIM# 614485) PMID:21931569
- GINS2 (GINS complex subunit 2): red, (biallelic; Meier-Gorlin syndrome with craniosynostosis) PMID:34353863
- GLI3 (GLI family zinc finger 3): green, (monoallelic; Metopic craniosynostosis; Greig cephalopolysyndactyly syndrome MIM#175700) PMID:20583172 PMID:20570969
- GNAS (GNAS complex locus): amber, (monoallelic; Pseudohypoparathyroidism type 1a, MIM# 103580; Craniosynostosis) PMID:19530187 PMID:26340332
- GNB1 (G protein subunit beta 1): green, (monoallelic; Intellectual developmental disorder, autosomal dominant 42, MIM# 616973) PMID:32134617
- GNPTAB (N-acetylglucosamine-1-phosphate transferase subunits alpha and beta): green, (biallelic; GNPTAB-mucolipidosis MONDO:0100122; Mucolipidosis II alpha/beta, MIM# 252500) PMID:24891900 PMID:24060719
- GPC3 (glypican 3): amber, (x-linked; Simpson-Golabi-Behmel syndrome, type 1 MIM#312870) PMID:24115482 PMID:28796105
- HNRNPK (heterogeneous nuclear ribonucleoprotein K): green, (monoallelic; Au-Kline syndrome, MIM#616580) PMID:26173930 PMID:26954065
- HUWE1 (HECT, UBA and WWE domain containing E3 ubiquitin protein ligase 1): green, (x-linked; Mental retardation, X-linked syndromic, Turner type MIM#309590)
- IDS (iduronate 2-sulfatase): green, (x-linked; Mucopolysaccharidosis II (MPS2, Hunter syndrome) 309900) PMID:15314824
- IDUA (alpha-L-iduronidase): green, (biallelic; Mucopolysaccharidosis Ih/s (Hurler syndrome) 607014; 607016) PMID:23917744
- IFT122 (intraflagellar transport 122): green, (biallelic; Cranioectodermal dysplasia 1 MIM#218330; MONDO:0021093) PMID:26792575 PMID:28370949
- IHH (Indian hedgehog signaling molecule): green, (monoallelic; Craniosynostosis, Philadelphia type)
- IL11RA (interleukin 11 receptor subunit alpha): green, (biallelic; Craniosynostosis and dental anomalies, MIM# 614188) PMID:21741611 PMID:32277509
- IL6ST (interleukin 6 cytokine family signal transducer): amber, (biallelic; Hyper-IgE recurrent infection syndrome 4B, autosomal recessive, MIM# 618523) PMID:32566365 PMID:28747427
- IRX5 (iroquois homeobox 5): green, (biallelic; Hamamy syndrome	MIM#611174) PMID:22581230 PMID:27453922
- JAG1 (jagged canonical Notch ligand 1): green, (monoallelic; Alagille syndrome 1, MIM#	118450) PMID:29530693 PMID:12244552
- KAT6A (lysine acetyltransferase 6A): green, (monoallelic; Arboleda-Tham syndrome, MIM#616268) PMID:30245513 PMID:25728777
- KAT6B (lysine acetyltransferase 6B): green, (monoallelic; SBBYSS syndrome, MIM# 603736) PMID:33288889 PMID:28696035
- KMT5B (lysine methyltransferase 5B): green, (monoallelic; Intellectual developmental disorder, autosomal dominant 51 MIM# 617788) PMID:37086723
- KRAS (KRas proto-oncogene, GTPase): green, (monoallelic; Noonan syndrome) PMID:26249544 PMID:28650561
- LMX1B (LIM homeobox transcription factor 1 beta): amber, (monoallelic; Coronal craniosynostosis) PMID:29852132 PMID:20643727
- LTBP1 (latent transforming growth factor beta binding protein 1): green, (biallelic; Cutis laxa, autosomal recessive, type IIE MIM#619451) PMID:33991472
- MAN2B1 (mannosidase alpha class 2B member 1): green, (biallelic; Mannosidosis, alpha-, types I and II, MIM# 248500) PMID:34429528 PMID:33288889
- MAP3K20 (mitogen-activated protein kinase kinase kinase 20): green, (monoallelic; Syndromic disease, MONDO:0002254, MAP3K20-related) PMID:38451290
- MASP1 (MBL associated serine protease 1): green, (biallelic; 3MC syndrome, MIM#257920) PMID:7677137 PMID:21258343
- MED12 (mediator complex subunit 12): amber, (x-linked; Opitz-Kaveggia (FG) syndrome, MIM#305450) PMID:19938245
- MEGF8 (multiple EGF like domains 8): green, (biallelic; Carpenter syndrome, MIM#614976) PMID:23063620
- MSX2 (msh homeobox 2): green, (monoallelic; Craniosynostosis 2, MIM# 604757) PMID:23949913 PMID:27884935
- NFIA (nuclear factor I A): green, (monoallelic; Craniosynostosis MONDO:0015469, NFIA-related) PMID:36980886
- NFIX (nuclear factor I X): green, (monoallelic; Malan syndrome, MIM# 614753) PMID:33288889 PMID:35997807
- P4HB (prolyl 4-hydroxylase subunit beta): green, (monoallelic; Cole-Carpenter syndrome 1, MIM#	112240) PMID:30063094 PMID:29263160
- PHEX (phosphate regulating endopeptidase X-linked): green, (other; Hypophosphatemic rickets, X-linked dominant, MIM#	307800) PMID:19242361 PMID:17551721
- PJA1 (praja ring finger ubiquitin ligase 1): amber, (x-linked; X-linked complex neurodevelopmental disorder, PJA1-related, MONDO:0100148) PMID:32530565
- POLR1A (RNA polymerase I subunit A): amber, (monoallelic; Acrofacial dysostosis, Cincinnati type MIM#616462)
- POR (cytochrome p450 oxidoreductase): green, (biallelic; Antley-Bixler syndrome with genital anomalies and disordered steroidogenesis, MIM# 201750) PMID:26969897 PMID:26670660
- PRRX1 (paired related homeobox 1): green, (monoallelic; Craniosynostosis, MONDO:0015469, PRRX1-related) PMID:36980886
- PTPN11 (protein tyrosine phosphatase non-receptor type 11): green, (monoallelic; Noonan syndrome) PMID:28650561
- RAB23 (RAB23, member RAS oncogene family): green, (biallelic; Carpenter syndrome (MIM#201000)) PMID:17503333
- RARA (retinoic acid receptor alpha): amber, (monoallelic; Craniosynostosis - MONDO:0015469)
- RECQL4 (RecQ like helicase 4): green, (biallelic; Baller-Gerold syndrome, MIM# 218600)
- RNU12 (RNA, U12 small nuclear): green, (biallelic; Craniosynostosis-anal anomalies-porokeratosis syndrome MONDO:0011287) PMID:34085356
- RUNX2 (RUNX family transcription factor 2): green, (monoallelic; Craniosynostosis) PMID:32360898 PMID:23348268
- SCARF2 (scavenger receptor class F member 2): red, (biallelic; Van den Ende-Gupta syndrome MIM#600920) PMID:23808541
- SHOC2 (SHOC2 leucine rich repeat scaffold protein): amber, (monoallelic; Noonan syndrome with loose anagen hair) PMID:28650561 PMID:25123707
- SIX1 (SIX homeobox 1): green, (monoallelic; Sagittal synostosis; Multi-suture synostosis) PMID:33436522
- SKI (SKI proto-oncogene): green, (monoallelic; Shprintzen-Goldberg syndrome, MIM# 182212) PMID:23023332 PMID:23103230
- SLC25A24 (solute carrier family 25 member 24): green, (monoallelic; Fontaine progeroid syndrome MIM#612289) PMID:29100093
- SMAD3 (SMAD family member 3): green, (monoallelic; Loeys-Dietz syndrome 3, MIM# 613795) PMID:20301312 PMID:29392890
- SMAD6 (SMAD family member 6): green, (monoallelic; {Craniosynostosis 7, susceptibility to}, MIM# 617439) PMID:32499606 PMID:27606499
- SMO (smoothened, frizzled class receptor): green, (monoallelic; Curry-Jones syndrome, somatic mosaic, MIM#	601707) PMID:27236920
- SOX6 (SRY-box transcription factor 6): green, (monoallelic; ADHD; Craniosynostosis) PMID:32442410
- SPECC1L (sperm antigen with calponin homology and coiled-coil domains 1 like): green, (monoallelic; Hypertelorism, Teebi type MIM#145420; Opitz GBBB syndrome, type II, MIM#145410) PMID:26111080 PMID:30472488
- SPRY1 (sprouty RTK signaling antagonist 1): amber, (biallelic; Craniosynostosis, SPRY1-related, MONDO:0015469) PMID:36543535
- STAT3 (signal transducer and activator of transcription 3): amber, (monoallelic; Hyper-IgE recurrent infection syndrome, MIM#	147060) PMID:20159255
- TCF12 (transcription factor 12): green, (monoallelic; Craniosynostosis 3, MIM# 615314) PMID:23354436
- TFAP2B (transcription factor AP-2 beta): green, (monoallelic; Syndromic craniosynostosis) PMID:31292255
- TGFBR1 (transforming growth factor beta receptor 1): green, (monoallelic; Loeys-Dietz syndrome) PMID:15731757
- TGFBR2 (transforming growth factor beta receptor 2): green, (monoallelic; LOEYS-DIETZ SYNDROME) PMID:15731757
- TLK2 (tousled like kinase 2): amber, (monoallelic; Mental retardation, autosomal dominant 57, MIM#618050) PMID:29861108
- TMCO1 (transmembrane and coiled-coil domains 1): amber, (biallelic; Craniofacial dysmorphism, skeletal anomalies, and mental retardation syndrome, MIM#	213980) PMID:20018682 PMID:24424126
- TRAF7 (TNF receptor associated factor 7): green, (monoallelic; Cardiac, facial, and digital anomalies with developmental delay, MIM#	618164) PMID:32459067 PMID:32376980
- TSHR (thyroid stimulating hormone receptor): green, (both monoallelic and biallelic; Hyperthyroidism, nonautoimmune - MIM#609152; Hyperthyroidism, familial gestational - MIM#603373) PMID:9589634 PMID:18655531
- TWIST1 (twist family bHLH transcription factor 1): green, (monoallelic; Craniosynostosis 1, MIM# 123100; Saethre-Chotzen syndrome with or without eyelid anomalies, MIM# 101400) PMID:17343269 PMID:9585583
- WDR19 (WD repeat domain 19): green, (biallelic; Cranioectodermal dysplasia 4 , OMIM # 614378)
- WDR35 (WD repeat domain 35): green, (biallelic; Cranioectodermal dysplasia 2, MIM# 613610) PMID:20817137 PMID:24123776
- ZEB2 (zinc finger E-box binding homeobox 2): amber, (monoallelic; Mowat-Wilson syndrome MIM#235730) PMID:25123255 PMID:18076118
- ZIC1 (Zic family zinc finger 1): green, (monoallelic; Structural brain anomalies with impaired intellectual development and craniosynostosis, MIM# 618736; Craniosynostosis 6, MIM# 616602) PMID:26340333 PMID:32975022
- ZNF462 (zinc finger protein 462): green, (monoallelic; Weiss-Kruszka syndrome, MIM#618619) PMID:28513610
